Organism: Homo sapiens
Source: Enrichr library DepMap CRISPR GeneDependency CellLines 2023
Set type: genes whose CRISPR knockout reduces the fitness of a cancer cell line
Resource: https://depmap.org/

Genes (248):
ARTN, TCTN2, ACACA, TIPRL, SUGP2, AKTIP, MBTD1, BRI3, SSH1, HSBP1, RHOF, IMPDH2, PCNX3, PKN2, XYLT2, YPEL3, RPRML, OR6C6, THOC6, KATNB1, CSH2, NDUFA8, LMTK2, NDE1, GOLGA6L6,
PARS2, MDM2, ANKRD49, CHTF18, C1QBP, MPHOSPH8, SSBP3, LST1, PNISR, EPOP, CEACAM6, CKS2, PDCD5, SETD5, RTTN, FBLIM1, OR8I2, RNF168, ERAL1, RPRD1B, ARF1, NME2, RPUSD4, MRPL22, HSD17B12,
ITM2B, NDUFS1, SUZ12, ATP23, LMBR1L, KRAS, PPCS, NCKAP1, MRPS31, ALDOC, EXT1, PYM1, TWF1, JUN, RRAGC, FPGS, SLC39A10, TUBD1, C17orf58, BET1, NDUFA13, ITGB5, FKBP1A, RAB6A, LLPH,
ADAT3, KNTC1, TEN1, UBIAD1, AARS2, USE1, METTL15, STN1, POLR1G, TXNRD1, CYC1, INHBE, ZDHHC18, CBLL1, ZEB2, SLC4A7, SLC29A2, TOX4, CRYGD, PXN, MRPL28, RDM1, MARCHF9, TLN1, CCNB1IP1,
UBE2V1, TEKT4, RABL2A, SVBP, NUP35, EIF3L, ENSA, ZNF622, ARPC2, BRAT1, TTLL5, MRPL51, KDM1A, PRRC2C, NRBF2, NDUFA2, SLIRP, MIEF1, ARMC10, RARS2, MRPL16, UBR5, ABHD17A, MRE11, MKRN1,
EFNA2, CIRSR, FDX1, ABRAXAS1, GATAD2A, YIPF2, LIG1, STARD7, COG2, H2AC8, BARHL2, H2BC17, CCDC43, ZZZ3, CXCL2, IPPK, GSDMB, VTI1B, ZC3H3, ZNF593, CACYBP, TADA2A, GLRX5, NUDT16L1, CCDC137,
NACA2, EXTL2, IGFBP4, PC, MRPL11, KIAA1143, UBE2Z, MYCBPAP, AKR1B15, KRTAP5-3, IDH3A, PABIR1, KRTAP10-9, OTOP2, TCAP, RCE1, FAM117A, CRLF3, ELAVL1, MRPS18B, SEPHS2, MRPL3, TBC1D28, MRPS15, REV3L,
P2RX2, DOLPP1, SINHCAF, SETX, CACNB3, KIF18B, H3-4, TMEM167A, PEF1, NFRKB, NDUFB6, H3C4, SPECC1L, ZNF217, SERF2, ARHGAP11A, RGP1, CACNA1G, MTO1, NDUFA6, EIF5B, NFE2L2, UNC50, MRPS27, ANKRD11,
PIK3CA, WASF2, PRRC2A, FFAR4, GPX8, DDX1, MRPL24, LIAS, RRAGA, EEFSEC, LAMTOR4, BOLA3, SCARF1, SPICE1, LYRM2, MYBL2, NR2C2AP, RSPH9, OR4K1, COX5B, LSM12, MRPL20, CRIP3, UGP2, ZNRD2,
DICER1, SLC25A26, ZC3H10, GCN1, MRPL9, VEZF1, ARL8B, TAX1BP3, ARL4D, UBE2H, KCNJ9, SOWAHC, CIMAP3, H2BC26, MED10, FFAR2, RNF41, ICE2, MED7, OR4C46, COA5, SFTA2, RAB7A

Gene list: GI-ME-N
